# RHOJ

Organism: Homo sapiens
Source: miEAA, miRTarBase mature

microRNAs (3):
- hsa-miR-1178-3p
- hsa-miR-6847-3p
- hsa-miR-891b
